PI3K-Akt signaling pathway (part 1 of 2)
Homo sapiens, miEAA, KEGG mature

microRNAs (2227):
hsa-miR-374a-3p, hsa-miR-99b-5p, hsa-miR-361-3p, hsa-miR-4305, hsa-miR-548at-5p, hsa-miR-1324, hsa-miR-181b-2-3p, hsa-miR-526b-3p, hsa-miR-4513, hsa-miR-200a-3p, hsa-miR-6791-3p, hsa-miR-887-3p, hsa-miR-668-5p, hsa-miR-128-3p, hsa-miR-372-3p, hsa-miR-6763-5p, hsa-miR-585-3p, hsa-miR-3977, hsa-miR-548an, hsa-miR-922, hsa-miR-6758-5p, hsa-miR-377-3p, hsa-miR-593-5p, hsa-miR-548x-5p, hsa-miR-4794,
hsa-miR-4433a-5p, hsa-miR-6847-3p, hsa-miR-4797-3p, hsa-miR-7162-5p, hsa-miR-552-5p, hsa-miR-4317, hsa-miR-3680-5p, hsa-miR-1267, hsa-miR-4662a-3p, hsa-miR-3942-3p, hsa-miR-4753-5p, hsa-miR-4745-5p, hsa-miR-4648, hsa-miR-143-5p, hsa-miR-4313, hsa-miR-664a-3p, hsa-miR-212-3p, hsa-miR-3129-5p, hsa-miR-378a-5p, hsa-miR-6774-5p, hsa-miR-769-5p, hsa-miR-6779-3p, hsa-miR-3915, hsa-miR-136-3p, hsa-miR-4497,
hsa-miR-548ah-3p, hsa-miR-4270, hsa-miR-6877-5p, hsa-miR-6853-5p, hsa-miR-1184, hsa-miR-4667-5p, hsa-miR-6801-3p, hsa-miR-510-3p, hsa-miR-4680-3p, hsa-miR-379-3p, hsa-miR-596, hsa-miR-718, hsa-miR-4777-3p, hsa-miR-4517, hsa-miR-6500-5p, hsa-miR-644a, hsa-miR-378c, hsa-miR-4778-3p, hsa-miR-5187-3p, hsa-miR-499b-5p, hsa-miR-3198, hsa-miR-199b-3p, hsa-miR-4502, hsa-miR-1246, hsa-miR-4666a-5p,
hsa-miR-3665, hsa-miR-6799-5p, hsa-miR-6832-5p, hsa-miR-8068, hsa-miR-1237-5p, hsa-miR-3973, hsa-miR-6823-3p, hsa-miR-186-5p, hsa-miR-512-3p, hsa-miR-1471, hsa-miR-3620-5p, hsa-miR-4280, hsa-miR-3126-3p, hsa-miR-6881-5p, hsa-miR-592, hsa-miR-8079, hsa-miR-6788-5p, hsa-miR-4330, hsa-miR-194-3p, hsa-miR-6835-5p, hsa-miR-494-5p, hsa-miR-4736, hsa-miR-6874-3p, hsa-miR-383-3p, hsa-miR-1202,
hsa-miR-5011-3p, hsa-miR-6789-5p, hsa-miR-3196, hsa-miR-6504-3p, hsa-miR-296-3p, hsa-miR-6797-5p, hsa-miR-7155-5p, hsa-miR-29b-3p, hsa-miR-6864-3p, hsa-miR-17-5p, hsa-miR-651-5p, hsa-miR-302c-5p, hsa-miR-6830-5p, hsa-miR-6754-3p, hsa-miR-4799-5p, hsa-miR-539-5p, hsa-miR-193a-5p, hsa-miR-876-3p, hsa-miR-374c-3p, hsa-miR-4761-5p, hsa-miR-3975, hsa-miR-4725-5p, hsa-miR-5196-5p, hsa-miR-4457, hsa-miR-4540,
hsa-miR-514a-3p, hsa-miR-4487, hsa-miR-548aj-3p, hsa-miR-6083, hsa-miR-1286, hsa-miR-4491, hsa-miR-4743-3p, hsa-miR-4528, hsa-miR-4314, hsa-miR-8074, hsa-miR-19a-3p, hsa-miR-3921, hsa-miR-6858-3p, hsa-miR-6827-5p, hsa-miR-662, hsa-miR-451b, hsa-miR-4735-3p, hsa-miR-4271, hsa-miR-4641, hsa-miR-6883-5p, hsa-miR-487b-3p, hsa-miR-4498, hsa-miR-1197, hsa-miR-4724-5p, hsa-miR-3162-3p,
hsa-miR-3139, hsa-miR-4647, hsa-miR-4286, hsa-miR-8052, hsa-miR-7152-5p, hsa-miR-6792-3p, hsa-miR-4300, hsa-miR-6752-5p, hsa-miR-1264, hsa-miR-181b-3p, hsa-miR-4260, hsa-miR-1537-5p, hsa-miR-218-2-3p, hsa-miR-6716-5p, hsa-miR-511-3p, hsa-miR-6780a-5p, hsa-miR-577, hsa-miR-3160-5p, hsa-miR-6885-5p, hsa-miR-6500-3p, hsa-miR-4524a-3p, hsa-miR-6821-5p, hsa-miR-4715-3p, hsa-miR-4466, hsa-miR-548ah-5p,
hsa-miR-122b-3p, hsa-miR-96-5p, hsa-miR-711, hsa-miR-1238-5p, hsa-miR-619-5p, hsa-miR-3064-3p, hsa-miR-4439, hsa-miR-3685, hsa-miR-4763-3p, hsa-miR-4490, hsa-miR-664b-3p, hsa-miR-4752, hsa-miR-6507-3p, hsa-miR-2355-5p, hsa-miR-3691-3p, hsa-miR-6821-3p, hsa-miR-6763-3p, hsa-miR-549a-3p, hsa-miR-939-5p, hsa-miR-126-5p, hsa-miR-548j-3p, hsa-miR-3943, hsa-miR-1304-5p, hsa-miR-548s, hsa-miR-6859-3p,
hsa-miR-4287, hsa-miR-3615, hsa-miR-573, hsa-miR-4632-5p, hsa-miR-4289, hsa-miR-2115-3p, hsa-miR-27a-3p, hsa-miR-4640-5p, hsa-miR-3622b-3p, hsa-miR-4681, hsa-miR-3150b-3p, hsa-miR-4312, hsa-miR-3141, hsa-miR-514a-5p, hsa-miR-202-5p, hsa-miR-30a-5p, hsa-miR-516b-3p, hsa-miR-3913-5p, hsa-miR-34b-5p, hsa-miR-1294, hsa-miR-5006-3p, hsa-miR-5591-5p, hsa-miR-3202, hsa-miR-3200-5p, hsa-miR-3926,
hsa-miR-600, hsa-miR-6816-5p, hsa-miR-194-5p, hsa-miR-1976, hsa-miR-6757-3p, hsa-miR-2682-5p, hsa-miR-5004-3p, hsa-miR-6726-5p, hsa-miR-6739-3p, hsa-miR-214-3p, hsa-miR-4524b-3p, hsa-miR-4637, hsa-miR-3183, hsa-miR-31-3p, hsa-miR-5190, hsa-miR-6734-5p, hsa-miR-101-3p, hsa-miR-330-3p, hsa-miR-7109-5p, hsa-miR-569, hsa-miR-4483, hsa-miR-6776-5p, hsa-miR-95-3p, hsa-miR-5586-5p, hsa-miR-6085,
hsa-miR-1181, hsa-miR-222-3p, hsa-miR-346, hsa-miR-3689a-5p, hsa-miR-5706, hsa-miR-4274, hsa-miR-548az-3p, hsa-miR-196a-3p, hsa-miR-6716-3p, hsa-miR-192-5p, hsa-miR-548am-3p, hsa-miR-223-5p, hsa-miR-4649-3p, hsa-miR-2054, hsa-miR-376c-3p, hsa-miR-3194-3p, hsa-miR-2682-3p, hsa-miR-5697, hsa-miR-5010-3p, hsa-miR-548av-5p, hsa-miR-548d-3p, hsa-miR-219a-2-3p, hsa-miR-125a-5p, hsa-miR-518e-5p, hsa-miR-6796-3p,
hsa-miR-548aq-3p, hsa-miR-1265, hsa-miR-190a-5p, hsa-miR-146b-3p, hsa-miR-18a-3p, hsa-miR-499b-3p, hsa-miR-454-5p, hsa-miR-3689f, hsa-miR-3649, hsa-miR-6133, hsa-miR-3922-3p, hsa-miR-491-5p, hsa-miR-6824-3p, hsa-miR-6785-5p, hsa-miR-6818-3p, hsa-miR-5090, hsa-miR-31-5p, hsa-miR-6894-5p, hsa-miR-155-5p, hsa-miR-624-5p, hsa-miR-3151-5p, hsa-miR-4421, hsa-miR-6770-5p, hsa-miR-502-3p, hsa-miR-523-5p,
hsa-miR-6771-5p, hsa-miR-4258, hsa-miR-4694-5p, hsa-miR-3191-5p, hsa-miR-664b-5p, hsa-miR-4728-5p, hsa-miR-663b, hsa-miR-4281, hsa-miR-4426, hsa-miR-4632-3p, hsa-miR-4772-3p, hsa-miR-6833-5p, hsa-miR-4288, hsa-miR-6845-3p, hsa-miR-1231, hsa-miR-6809-5p, hsa-miR-5189-5p, hsa-miR-198, hsa-miR-3074-5p, hsa-miR-197-3p, hsa-miR-4656, hsa-miR-4668-3p, hsa-miR-99a-5p, hsa-miR-4420, hsa-miR-3686,
hsa-miR-4254, hsa-miR-32-5p, hsa-miR-4639-3p, hsa-miR-645, hsa-miR-6129, hsa-miR-3682-5p, hsa-miR-574-5p, hsa-let-7d-5p, hsa-miR-5189-3p, hsa-miR-4670-5p, hsa-miR-5100, hsa-miR-1-5p, hsa-miR-6744-3p, hsa-miR-3620-3p, hsa-miR-26a-1-3p, hsa-miR-653-3p, hsa-miR-4266, hsa-miR-6727-5p, hsa-miR-4650-3p, hsa-miR-1914-5p, hsa-miR-338-3p, hsa-miR-605-5p, hsa-miR-5695, hsa-miR-3123, hsa-miR-23b-3p,
hsa-miR-548ao-3p, hsa-miR-526b-5p, hsa-miR-4278, hsa-miR-3907, hsa-miR-5010-5p, hsa-miR-1229-3p, hsa-miR-4430, hsa-miR-369-3p, hsa-miR-8071, hsa-miR-581, hsa-miR-1539, hsa-miR-4441, hsa-miR-4649-5p, hsa-miR-1296-5p, hsa-miR-6072, hsa-miR-506-5p, hsa-miR-3190-5p, hsa-miR-3130-3p, hsa-miR-5739, hsa-miR-3116, hsa-miR-20a-3p, hsa-miR-379-5p, hsa-miR-6889-5p, hsa-miR-4650-5p, hsa-miR-6501-3p,
hsa-miR-4429, hsa-miR-302a-3p, hsa-miR-221-3p, hsa-miR-4252, hsa-miR-6811-3p, hsa-miR-603, hsa-miR-6753-3p, hsa-miR-3944-5p, hsa-miR-3714, hsa-miR-127-3p, hsa-miR-124-3p, hsa-miR-548e-3p, hsa-miR-744-5p, hsa-miR-541-3p, hsa-miR-4474-3p, hsa-miR-452-3p, hsa-miR-4655-5p, hsa-miR-3690, hsa-miR-1249-5p, hsa-miR-4691-3p, hsa-miR-302c-3p, hsa-miR-130a-3p, hsa-miR-6751-3p, hsa-miR-6747-3p, hsa-miR-6762-5p,
hsa-miR-339-3p, hsa-miR-4433a-3p, hsa-miR-6510-3p, hsa-miR-6856-3p, hsa-miR-135a-3p, hsa-miR-4722-5p, hsa-miR-7109-3p, hsa-miR-7108-3p, hsa-miR-6762-3p, hsa-miR-374b-5p, hsa-miR-497-5p, hsa-miR-4746-3p, hsa-miR-6836-5p, hsa-miR-6883-3p, hsa-miR-6778-3p, hsa-miR-6764-5p, hsa-miR-889-5p, hsa-miR-21-3p, hsa-miR-6499-3p, hsa-miR-3925-5p, hsa-miR-6878-3p, hsa-miR-513a-3p, hsa-miR-670-5p, hsa-miR-4717-5p, hsa-miR-449b-3p,
hsa-miR-1343-5p, hsa-miR-4700-5p, hsa-miR-6516-3p, hsa-miR-30e-3p, hsa-miR-184, hsa-miR-302f, hsa-miR-635, hsa-miR-6856-5p, hsa-miR-5590-3p, hsa-miR-4463, hsa-miR-30b-5p, hsa-miR-8061, hsa-miR-409-5p, hsa-miR-515-3p, hsa-miR-323a-3p, hsa-miR-6895-5p, hsa-miR-6823-5p, hsa-miR-802, hsa-miR-4323, hsa-miR-646, hsa-miR-604, hsa-miR-507, hsa-miR-3140-5p, hsa-miR-204-5p, hsa-miR-1587,
hsa-miR-132-3p, hsa-miR-154-5p, hsa-miR-5694, hsa-miR-2110, hsa-miR-892b, hsa-miR-4699-3p, hsa-miR-7851-3p, hsa-miR-654-5p, hsa-miR-126-3p, hsa-miR-1289, hsa-miR-8064, hsa-miR-6511a-5p, hsa-miR-6886-3p, hsa-miR-1303, hsa-miR-4793-3p, hsa-miR-146a-3p, hsa-miR-4721, hsa-miR-5684, hsa-miR-1288-3p, hsa-miR-376a-5p, hsa-miR-548v, hsa-miR-3184-3p, hsa-miR-3155b, hsa-miR-103a-3p, hsa-miR-6513-3p,
hsa-miR-512-5p, hsa-miR-146a-5p, hsa-miR-5683, hsa-miR-5585-5p, hsa-miR-5787, hsa-miR-374b-3p, hsa-miR-4714-3p, hsa-miR-6868-5p, hsa-miR-548d-5p, hsa-miR-4726-5p, hsa-miR-551b-5p, hsa-miR-4473, hsa-miR-3166, hsa-miR-1225-5p, hsa-miR-6813-5p, hsa-miR-4670-3p, hsa-miR-3918, hsa-miR-616-5p, hsa-miR-212-5p, hsa-miR-548t-3p, hsa-miR-1224-5p, hsa-miR-3193, hsa-miR-2276-5p, hsa-miR-542-5p, hsa-miR-1301-3p,
hsa-miR-5699-3p, hsa-miR-3199, hsa-miR-8070, hsa-miR-4753-3p, hsa-miR-3919, hsa-miR-3165, hsa-miR-627-3p, hsa-miR-6748-5p, hsa-miR-1307-3p, hsa-miR-548at-3p, hsa-miR-25-5p, hsa-miR-1284, hsa-miR-548ar-3p, hsa-miR-7977, hsa-miR-5088-3p, hsa-miR-4465, hsa-miR-150-5p, hsa-miR-1469, hsa-miR-1827, hsa-miR-548az-5p, hsa-miR-425-3p, hsa-miR-5586-3p, hsa-miR-545-5p, hsa-miR-6506-5p, hsa-miR-4512,
hsa-miR-6884-3p, hsa-miR-937-5p, hsa-miR-98-5p, hsa-miR-3689b-3p, hsa-miR-505-5p, hsa-miR-624-3p, hsa-miR-3667-3p, hsa-miR-4666a-3p, hsa-miR-5089-3p, hsa-miR-6875-3p, hsa-miR-371a-5p, hsa-miR-381-5p, hsa-miR-3182, hsa-miR-6501-5p, hsa-miR-486-5p, hsa-miR-6735-5p, hsa-miR-5690, hsa-miR-4522, hsa-miR-328-3p, hsa-miR-4685-5p, hsa-miR-4436a, hsa-miR-7111-5p, hsa-miR-6880-5p, hsa-miR-4741, hsa-miR-6876-3p,
hsa-miR-6744-5p, hsa-miR-6124, hsa-miR-548ai, hsa-miR-191-5p, hsa-miR-4253, hsa-miR-548am-5p, hsa-miR-5701, hsa-miR-6841-5p, hsa-miR-363-3p, hsa-miR-3065-5p, hsa-miR-4695-3p, hsa-miR-8084, hsa-miR-345-3p, hsa-miR-26b-5p, hsa-miR-302d-3p, hsa-miR-302b-3p, hsa-miR-3925-3p, hsa-miR-21-5p, hsa-miR-6728-3p, hsa-miR-548t-5p, hsa-miR-421, hsa-miR-4709-5p, hsa-miR-6842-5p, hsa-miR-1245b-3p, hsa-miR-18b-3p,
hsa-miR-4530, hsa-miR-6745, hsa-miR-340-5p, hsa-miR-4501, hsa-miR-193a-3p, hsa-miR-8060, hsa-miR-4795-5p, hsa-miR-586, hsa-miR-135b-3p, hsa-miR-4777-5p, hsa-miR-490-3p, hsa-miR-6887-3p, hsa-miR-17-3p, hsa-miR-429, hsa-miR-4763-5p, hsa-miR-548av-3p, hsa-miR-4775, hsa-miR-145-5p, hsa-miR-548e-5p, hsa-miR-495-3p, hsa-miR-4713-5p, hsa-miR-22-3p, hsa-miR-4427, hsa-miR-873-5p, hsa-miR-6127,
hsa-miR-299-5p, hsa-miR-770-5p, hsa-miR-3929, hsa-miR-513c-5p, hsa-miR-1287-5p, hsa-miR-1182, hsa-miR-7848-3p, hsa-miR-3180-3p, hsa-miR-3934-5p, hsa-miR-548i, hsa-miR-7161-3p, hsa-miR-650, hsa-miR-4527, hsa-miR-140-3p, hsa-miR-3614-5p, hsa-miR-3200-3p, hsa-miR-1236-5p, hsa-miR-3159, hsa-miR-5091, hsa-miR-1825, hsa-miR-4710, hsa-miR-449c-5p, hsa-miR-4790-5p, hsa-miR-4467, hsa-miR-4675,
hsa-miR-3671, hsa-miR-3156-5p, hsa-miR-10b-5p, hsa-miR-2277-3p, hsa-miR-2114-3p, hsa-miR-552-3p, hsa-miR-4725-3p, hsa-miR-432-3p, hsa-miR-7110-3p, hsa-miR-5191, hsa-miR-561-5p, hsa-miR-3688-5p, hsa-miR-548o-5p, hsa-miR-8057, hsa-miR-657, hsa-miR-655-5p, hsa-miR-4290, hsa-miR-433-5p, hsa-miR-4453, hsa-miR-4324, hsa-miR-532-5p, hsa-miR-5691, hsa-miR-6786-5p, hsa-miR-4718, hsa-miR-6749-5p,
hsa-miR-200b-3p, hsa-miR-4293, hsa-miR-6865-3p, hsa-miR-4516, hsa-miR-151b, hsa-miR-649, hsa-miR-1468-3p, hsa-miR-934, hsa-miR-4722-3p, hsa-miR-660-3p, hsa-miR-567, hsa-miR-3646, hsa-miR-1910-3p, hsa-miR-1910-5p, hsa-miR-3144-5p, hsa-miR-668-3p, hsa-miR-758-5p, hsa-miR-433-3p, hsa-miR-6131, hsa-miR-4766-5p, hsa-miR-128-1-5p, hsa-miR-6746-5p, hsa-miR-885-5p, hsa-miR-6781-3p, hsa-miR-6829-5p,
hsa-miR-1914-3p, hsa-miR-6777-5p, hsa-miR-548ad-5p, hsa-miR-3169, hsa-miR-30a-3p, hsa-miR-6882-3p, hsa-miR-4706, hsa-miR-769-3p, hsa-miR-296-5p, hsa-miR-450a-1-3p, hsa-miR-504-3p, hsa-miR-218-5p, hsa-miR-548h-3p, hsa-miR-190b-5p, hsa-miR-590-3p, hsa-miR-4776-5p, hsa-miR-3664-5p, hsa-miR-550a-3p, hsa-miR-4251, hsa-miR-6761-5p, hsa-miR-3689b-5p, hsa-miR-6894-3p, hsa-miR-4451, hsa-miR-548aw, hsa-miR-410-3p,
hsa-miR-6793-3p, hsa-miR-187-5p, hsa-miR-320d, hsa-miR-450b-5p, hsa-miR-6795-5p, hsa-miR-513a-5p, hsa-miR-5699-5p, hsa-miR-564, hsa-miR-7850-5p, hsa-miR-580-5p, hsa-miR-3668, hsa-miR-2116-5p, hsa-miR-1251-5p, hsa-miR-339-5p, hsa-miR-146b-5p, hsa-miR-520f-5p, hsa-miR-548x-3p, hsa-miR-3121-5p, hsa-miR-491-3p, hsa-miR-215-3p, hsa-miR-6738-3p, hsa-miR-4682, hsa-miR-4755-5p, hsa-miR-4698, hsa-miR-3689a-3p,
hsa-miR-6088, hsa-miR-663a, hsa-miR-1911-3p, hsa-miR-450b-3p, hsa-miR-29a-5p, hsa-miR-1913, hsa-miR-6846-3p, hsa-miR-342-3p, hsa-miR-6800-5p, hsa-miR-4781-5p, hsa-miR-4773, hsa-miR-642a-3p, hsa-miR-362-3p, hsa-miR-4717-3p, hsa-miR-6721-5p, hsa-miR-6895-3p, hsa-miR-3126-5p, hsa-miR-658, hsa-miR-935, hsa-miR-136-5p, hsa-miR-675-3p, hsa-miR-3935, hsa-miR-8073, hsa-miR-138-5p, hsa-miR-500a-3p,
hsa-miR-8066, hsa-miR-6513-5p, hsa-miR-2681-5p, hsa-miR-4716-5p, hsa-miR-938, hsa-miR-4781-3p, hsa-miR-4789-5p, hsa-miR-4447, hsa-miR-4434, hsa-miR-6854-5p, hsa-miR-222-5p, hsa-miR-4291, hsa-miR-6818-5p, hsa-miR-1233-3p, hsa-miR-6837-3p, hsa-miR-378a-3p, hsa-miR-548ap-5p, hsa-miR-4748, hsa-miR-620, hsa-miR-936, hsa-miR-556-5p, hsa-miR-3135a, hsa-miR-5580-5p, hsa-miR-6792-5p, hsa-miR-3117-3p,
hsa-miR-4425, hsa-miR-3605-5p, hsa-miR-208a-5p, hsa-miR-4652-5p, hsa-miR-550b-2-5p, hsa-miR-548a-3p, hsa-miR-6890-3p, hsa-miR-8083, hsa-miR-4760-5p, hsa-miR-3176, hsa-miR-6722-3p, hsa-miR-6837-5p, hsa-miR-6508-5p, hsa-miR-134-5p, hsa-miR-6734-3p, hsa-miR-760, hsa-miR-211-3p, hsa-miR-4456, hsa-miR-4645-5p, hsa-miR-323a-5p, hsa-miR-4711-3p, hsa-miR-130a-5p, hsa-miR-766-3p, hsa-miR-4739, hsa-miR-203b-3p,
hsa-miR-5681a, hsa-miR-335-3p, hsa-miR-5003-3p, hsa-miR-3912-5p, hsa-miR-625-3p, hsa-miR-221-5p, hsa-miR-4795-3p, hsa-miR-2392, hsa-miR-4533, hsa-miR-6084, hsa-miR-2467-5p, hsa-miR-2276-3p, hsa-miR-7162-3p, hsa-miR-6080, hsa-miR-3201, hsa-miR-34b-3p, hsa-miR-548as-3p, hsa-miR-3127-3p, hsa-miR-204-3p, hsa-miR-5002-5p, hsa-miR-6796-5p, hsa-miR-885-3p, hsa-miR-7152-3p, hsa-miR-6891-5p, hsa-miR-541-5p,
hsa-miR-133b, hsa-miR-4492, hsa-miR-5583-3p, hsa-miR-4446-5p, hsa-miR-4477b, hsa-miR-562, hsa-miR-5001-3p, hsa-miR-423-3p, hsa-miR-3674, hsa-miR-193b-3p, hsa-miR-767-5p, hsa-miR-3938, hsa-miR-548ap-3p, hsa-miR-759, hsa-miR-6767-5p, hsa-miR-6502-3p, hsa-miR-502-5p, hsa-miR-24-3p, hsa-miR-8080, hsa-miR-455-3p, hsa-miR-4535, hsa-miR-1258, hsa-miR-1298-5p, hsa-miR-4662b, hsa-miR-8059,
hsa-miR-2117, hsa-miR-324-3p, hsa-miR-5590-5p, hsa-miR-3179, hsa-miR-3650, hsa-miR-103a-2-5p, hsa-miR-628-5p, hsa-miR-639, hsa-miR-6511b-5p, hsa-miR-1295b-5p, hsa-miR-513b-3p, hsa-miR-340-3p, hsa-miR-199b-5p, hsa-miR-4277, hsa-miR-520a-3p, hsa-miR-127-5p, hsa-miR-633, hsa-miR-92b-3p, hsa-miR-548c-5p, hsa-miR-877-5p, hsa-miR-106b-3p, hsa-miR-4319, hsa-miR-452-5p, hsa-miR-34a-5p, hsa-miR-365b-5p,
hsa-miR-6808-5p, hsa-miR-3672, hsa-miR-6808-3p, hsa-miR-6079, hsa-miR-4665-5p, hsa-miR-1208, hsa-miR-548n, hsa-miR-30d-3p, hsa-miR-6715a-3p, hsa-miR-3611, hsa-miR-656-3p, hsa-miR-382-5p, hsa-miR-590-5p, hsa-miR-888-5p, hsa-miR-383-5p, hsa-miR-1227-5p, hsa-miR-6715b-5p, hsa-miR-6802-5p, hsa-miR-3125, hsa-miR-636, hsa-miR-1200, hsa-miR-1273h-3p, hsa-miR-378b, hsa-miR-6090, hsa-miR-610,
hsa-miR-130b-3p, hsa-miR-150-3p, hsa-miR-4308, hsa-miR-500b-3p, hsa-miR-4693-3p, hsa-miR-4644, hsa-miR-4784, hsa-miR-4789-3p, hsa-miR-2861, hsa-miR-4786-3p, hsa-miR-4267, hsa-miR-1252-5p, hsa-miR-4729, hsa-miR-16-5p, hsa-miR-506-3p, hsa-miR-6887-5p, hsa-miR-599, hsa-miR-1257, hsa-miR-6739-5p, hsa-miR-3180, hsa-miR-6810-5p, hsa-miR-4296, hsa-miR-423-5p, hsa-miR-181d-5p, hsa-miR-6881-3p,
hsa-miR-1268b, hsa-miR-1248, hsa-miR-129-2-3p, hsa-miR-5006-5p, hsa-miR-208b-3p, hsa-miR-4749-3p, hsa-miR-1250-3p, hsa-miR-216b-3p, hsa-miR-4715-5p, hsa-miR-4423-5p, hsa-miR-6807-5p, hsa-miR-3190-3p, hsa-miR-4519, hsa-miR-7151-5p, hsa-miR-503-5p, hsa-miR-4766-3p, hsa-miR-4485-5p, hsa-miR-26b-3p, hsa-miR-4728-3p, hsa-miR-4328, hsa-miR-4315, hsa-miR-3148, hsa-miR-155-3p, hsa-miR-149-5p, hsa-miR-4303,
hsa-miR-6068, hsa-miR-4657, hsa-miR-605-3p, hsa-miR-548ae-5p, hsa-miR-4689, hsa-miR-7161-5p, hsa-miR-3143, hsa-miR-3927-5p, hsa-miR-4443, hsa-miR-300, hsa-miR-3192-3p, hsa-miR-6789-3p, hsa-miR-23b-5p, hsa-miR-301a-3p, hsa-miR-6842-3p, hsa-let-7g-3p, hsa-miR-152-5p, hsa-miR-4674, hsa-miR-183-3p, hsa-miR-3117-5p, hsa-miR-5009-3p, hsa-miR-134-3p, hsa-miR-588, hsa-miR-6865-5p, hsa-miR-516a-3p,
hsa-miR-6759-5p, hsa-miR-3936, hsa-miR-6832-3p, hsa-miR-1236-3p, hsa-miR-648, hsa-miR-4749-5p, hsa-miR-4696, hsa-miR-192-3p, hsa-miR-1468-5p, hsa-miR-6867-5p, hsa-miR-216a-5p, hsa-miR-30d-5p, hsa-miR-373-3p, hsa-miR-891a-3p, hsa-miR-4651, hsa-miR-1252-3p, hsa-miR-548aa, hsa-miR-1909-5p, hsa-miR-5692b, hsa-miR-3197, hsa-miR-6715b-3p, hsa-miR-320b, hsa-miR-199a-5p, hsa-miR-5582-3p, hsa-miR-185-5p,
hsa-miR-4639-5p, hsa-miR-5587-3p, hsa-miR-500b-5p, hsa-miR-7974, hsa-miR-6859-5p, hsa-miR-1306-5p, hsa-miR-4679, hsa-miR-6870-3p, hsa-miR-3648, hsa-miR-6125, hsa-miR-6778-5p, hsa-miR-4445-5p, hsa-miR-5702, hsa-miR-3147, hsa-miR-670-3p, hsa-miR-4264, hsa-miR-5002-3p, hsa-miR-4263, hsa-miR-4780, hsa-miR-412-3p, hsa-miR-4484, hsa-miR-324-5p, hsa-miR-6851-5p, hsa-miR-554, hsa-miR-641,
hsa-miR-6732-5p, hsa-miR-4769-3p, hsa-miR-4724-3p, hsa-miR-1306-3p, hsa-miR-520g-3p, hsa-miR-501-3p, hsa-miR-553, hsa-miR-6891-3p, hsa-miR-3941, hsa-miR-382-3p, hsa-miR-6730-5p, hsa-miR-2909, hsa-miR-103b, hsa-miR-520g-5p, hsa-miR-7151-3p, hsa-miR-181c-3p, hsa-miR-4635, hsa-miR-380-5p, hsa-miR-25-3p, hsa-miR-4712-3p, hsa-miR-5588-5p, hsa-miR-519c-3p, hsa-miR-3692-5p, hsa-miR-4536-5p, hsa-miR-616-3p,
hsa-miR-548u, hsa-miR-6505-5p, hsa-miR-5703, hsa-miR-1229-5p, hsa-miR-6877-3p, hsa-miR-7154-3p, hsa-miR-4769-5p, hsa-miR-6835-3p, hsa-miR-1287-3p, hsa-miR-589-3p, hsa-miR-2113, hsa-miR-519d-5p, hsa-miR-7976, hsa-miR-4738-3p, hsa-miR-7159-3p, hsa-miR-522-5p, hsa-miR-642b-5p, hsa-miR-219b-5p, hsa-miR-6825-5p, hsa-miR-887-5p, hsa-miR-7112-3p, hsa-miR-4759, hsa-miR-8062, hsa-miR-548g-5p, hsa-miR-122-5p,
hsa-miR-3614-3p, hsa-miR-1245a, hsa-miR-519d-3p, hsa-miR-943, hsa-miR-4452, hsa-miR-4764-5p, hsa-miR-1261, hsa-miR-96-3p, hsa-miR-6884-5p, hsa-let-7g-5p, hsa-miR-1178-5p, hsa-miR-4433b-5p, hsa-miR-28-5p, hsa-miR-3934-3p, hsa-miR-373-5p, hsa-miR-337-3p, hsa-miR-1238-3p, hsa-miR-6824-5p, hsa-miR-335-5p, hsa-miR-1285-3p, hsa-miR-8089, hsa-miR-767-3p, hsa-miR-6868-3p, hsa-miR-4701-5p, hsa-miR-363-5p,
hsa-miR-3157-5p, hsa-miR-3121-3p, hsa-miR-326, hsa-miR-205-3p, hsa-miR-34c-3p, hsa-miR-6840-3p, hsa-miR-370-5p, hsa-miR-4646-5p, hsa-miR-6826-3p, hsa-miR-3689e, hsa-miR-6893-3p, hsa-miR-203b-5p, hsa-miR-4493, hsa-miR-219a-1-3p, hsa-miR-1323, hsa-miR-4761-3p, hsa-miR-4273, hsa-miR-6764-3p, hsa-miR-4283, hsa-let-7a-3p, hsa-miR-1178-3p, hsa-miR-1263, hsa-miR-889-3p, hsa-miR-3924, hsa-miR-629-3p
